Organism: Saccharomyces cerevisiae
Source: YeastEnrichr library PPI Hubs BioGRID 2018
Set type: interaction partners of the named gene

Genes (67):
- ADD66 (Add66p)
- VAM6 (Vam6p)
- ECM29 (Ecm29p)
- NAB2 (mRNA-binding protein NAB2)
- IRC25 (Irc25p)
- RPN5 (proteasome regulatory particle lid subunit RPN5)
- GIS2 (mRNA-binding translational activator GIS2)
- BFR1 (Bfr1p)
- PSF3 (DNA replication protein PSF3)
- PHO85 (cyclin-dependent serine/threonine-protein kinase PHO85)
- PRE7 (proteasome core particle subunit beta 6)
- MLP2 (Mlp2p)
- TDA1 (protein kinase TDA1)
- PMT4 (dolichyl-phosphate-mannose-protein mannosyltransferase)
- MOT2 (CCR4-NOT core ubiquitin-protein ligase subunit MOT2)
- PRE10 (proteasome core particle subunit alpha 7)
- RPN10 (proteasome regulatory particle base subunit RPN10)
- CIN8 (kinesin motor protein CIN8)
- RPN8 (proteasome regulatory particle lid subunit RPN8)
- HHT2 (histone H3)
- PRE1 (proteasome core particle subunit beta 4)
- PMD1 (Pmd1p)
- SUI1 (translation initiation factor eIF1)
- MLP1 (Mlp1p)
- HTA2 (histone H2A)
- YGR067C (uncharacterized protein)
- TOS3 (serine/threonine protein kinase TOS3)
- GNA1 (glucosamine 6-phosphate N-acetyltransferase)
- PRE4 (proteasome core particle subunit beta 7)
- RPT5 (proteasome regulatory particle base subunit RPT5)
- PUP1 (proteasome core particle subunit beta 2)
- POC4 (Poc4p)
- COQ9 (ubiquinone biosynthesis protein COQ9)
- PRE6 (proteasome core particle subunit alpha 4)
- UMP1 (Ump1p)
- PBA1 (Pba1p)
- UBI4 (ubiquitin)
- RPN1 (proteasome regulatory particle base subunit RPN1)
- PRE5 (proteasome core particle subunit alpha 6)
- RPN12 (proteasome regulatory particle lid subunit RPN12)
- SRO9 (Sro9p)
- TIF4631 (translation initiation factor eIF4G)
- SLM1 (phosphatidylinositol 4,5-bisphosphate-binding protein)
- CMK1 (calmodulin-dependent protein kinase CMK1)
- PWP2 (snoRNA-binding rRNA-processing protein PWP2)
- ACC1 (acetyl-CoA carboxylase ACC1)
- HHT1 (histone H3)
- PUP3 (proteasome core particle subunit beta 3)
- PRE3 (proteasome core particle subunit beta 1)
- PRE2 (proteasome core particle subunit beta 5)
- SSB2 (Hsp70 family ATPase SSB2)
- PPH22 (phosphoprotein phosphatase 2A catalytic subunit PPH22)
- FUB1 (Fub1p)
- RPN11 (proteasome regulatory particle lid subunit RPN11)
- HTA1 (histone H2A)
- CMR1 (Cmr1p)
- SCL1 (proteasome core particle subunit alpha 1)
- PUP2 (proteasome core particle subunit alpha 5)
- RVB1 (RuvB family ATP-dependent DNA helicase pontin)
- PRE8 (proteasome core particle subunit alpha 2)
- RPC82 (DNA-directed RNA polymerase III subunit C82)
- TPK1 (cAMP-dependent protein kinase catalytic subunit TPK1)
- RPT6 (proteasome regulatory particle base subunit RPT6)
- YKR070W (uncharacterized protein)
- TOM1 (E3 ubiquitin-protein ligase TOM1)
- AKL1 (serine/threonine protein kinase AKL1)
- BRN1 (condensin subunit BRN1)

Set: PRE9
